Gene list: srsf2
Organism: Homo sapiens
Source: Harmonizome dataset GeneRIF Biological Term Annotations
Set type: biological term
Association: gene-biological term associations from literature-supported statements describing functions of genes
Measurement: association by literature curation
serine/arginine-rich splicing factor 2. The protein encoded by this gene is a member of the serine/arginine (SR)-rich family of pre-mRNA splicing factors, which constitute part of the spliceosome. Each of these factors contains an RNA recognition motif (RRM) for binding RNA and an RS domain for binding other proteins. The RS domain is rich in serine and arginine residues and facilitates interaction between different SR splicing factors. In addition to being critical for mRNA splicing, the SR proteins have also been shown to be involved in mRNA export from the nucleus and in translation. Two transcript variants encoding the same protein and one non-coding transcript variant have been found for this gene. In addition, a pseudogene of this gene has been found on chromosome 11. [provided by RefSeq, Sep 2010] (NCBI Entrez Gene Database, 6427)

Genes (12):
- ASXL1 (ASXL transcriptional regulator 1)
- DNMT3A (DNA methyltransferase 3 alpha)
- IDH1 (isocitrate dehydrogenase (NADP(+)) 1)
- KAT5 (lysine acetyltransferase 5)
- MST1R (macrophage stimulating 1 receptor)
- RUNX1 (RUNX family transcription factor 1)
- SETBP1 (SET binding protein 1)
- SF3B1 (splicing factor 3b subunit 1)
- SRSF2 (serine and arginine rich splicing factor 2)
- TET2 (tet methylcytosine dioxygenase 2)
- U2AF1 (U2 small nuclear RNA auxiliary factor 1)
- ZRSR2 (zinc finger CCCH-type, RNA binding motif and serine/arginine rich 2)
